Organism: Homo sapiens
Source: ChEA3 tissue library, retina
Content: genes co-expressed with the factor in samples of this tissue

Co-expressed genes (300):
HOXA6, SVEP1, RP11-354B3.1, SAMD9, HOXB6, OSBPL5, RASL11A, RAP2CP1, PSCA, RP11-736N17.9, CPS1, BST2, HOXA11, MAGEB2, C11orf86, RPS24P17, ALPI, CT83, ALPP, HOXC11, ALPG, HOXA13, RP11-748H22.1, S100P, AKAP8P1,
PAGE1, PCSK9, PRSS21, MISP, CTC-295J13.3, MAGEA3, HOXA10-HOXA9, FOXN1, MRPS35P3, RP11-470B22.1, RP11-599B13.9, POU2AF2, SLC12A3, TLX3, SPINK6, RP3-406C18.1, ART1, HOXA10, MAGEB6, MAGEA6, NPY4R2, PKP3, HHEX, RP11-471M2.4, MYPN,
DUSP9, PTGES, PNKDP1, GDA, IGHV1OR15-4, RP11-361C13.1, MAGEA9, CAVIN3, KCNK15, AC092570.1, CCN5, NXPE2, HOXC10, H2AC19, RP11-762N20.1, EIF1P4, RRM1, RP1-85D24.1, ANXA2R, CTB-159G17.4, MCRIP2P1, AC006130.4, HOXC13, RHOG, AC087762.1,
RP11-313M3.1, ALPK2, HOXA5, TNFSF9, SLC25A24P1, TPT1P12, PRR23A, H3C15, H3C14, ABCC2, LY6K, MSLN, RPL18P13, MSLNL, NPY4R, TEKTIP1, EPPK1, MTND3P1, H3C13, LGALS9B, RNY4P13, TMEM238, PTMAP4, RP11-144G6.13, SSU72P6,
COL4A6, CLDN7, S100A4, EVPLL, PDE1A, DNMT3L, PRAC2, KAZALD1, RP11-775A1.2, AC016577.1, PZP, SAPCD2P3, ASS1P1, LENG9, CTD-2139B15.1, SSTR1, CD24P2, ZFHX3, MFSD12, RP11-573D15.1, ENPP7, CAPG, H4C9, RP1-142F18.2, RP11-666O2.4,
ZBTB45P2, EPGN, H1-1, RHOV, CH17-38B12.4, CTD-2228K2.1, CFD, SLC43A3, MAGEB17, GLP2R, SSU72L4, H3P26, TESC, RP11-460N20.3, TFRC, STUM, PRRX2, AL022578.1, PRR25, AVPI1, WNT5A, RP13-766D20.1, AC009133.22, CIMAP1B, HRCT1,
RP11-810P12.1, FZD10, EN2, RP1-169K13.3, RP11-21G15.1, FOXL2, ECEL1P1, MYZAP, ATP5MC1P6, C19orf33, IGFL1P1, HOXA7, RP1-4G17.5, OXCT1, RP11-589M2.1, PTGS1, ECEL1P3, H3C10, CDYL2, SNRPCP5, HPDL, SNX18P2, SLC7A5P2, HOXC5, H3C4,
GJB3, CD70, H2AC12, HMGN1P16, PASD1, GPATCH4, AGFG2, ABCC4, HOXB5, ANXA8, SACK1A, RNF182, AL022344.2, H2AJ, MRPL36, DNPH1, CH507-9B2.2, IMPA2, RP1-27C22.1, AC002366.3, HOXB7, CTD-3222D19.2, LRFN4, CALHM3, HNRNPA1P33,
H4C11, NKX2-3, H4C14, OAS1, PDCD6, RP11-448K10.1, RP11-145E5.5, SERPINB5, CBY3, GAL, COL7A1, SOX17, OR51R1P, EIF2S3, FGL1, PRPS2, CARD10, CDA, MAGEA12, NDUFC2, HMX3, RP11-864G5.8, CTD-2138O14.1, RPS2P25, PLAAT2,
GKN2, SPINK13, BRIX1, VTI1BP4, RP11-350O14.18, HTATIP2, PRTN3, MCAT, ZNF831, YAP1, GCHFR, H3C8, BARHL1, TBX3, RP11-718M20.5, FOXD3, COL4A5, DNAJC21, H2BC12, MYC, PRDM15, RNF223, SMIM10, MRM3, SEC14L4,
OR2S2, H2BC15, RP11-80H5.5, HMG20B, TMPRSS3, RP11-712L6.8, ZNF622, HOXC6, STAT5A, CTC-479C5.11, RP11-762B21.5, H2BC7, RP3-363L9.1, H2AC7, LY6E, H3C9P, PLEKHF1, SRMS, RP11-298A10.2, H2AC13, RP11-864G5.7, ANKRD60, AC008592.3, CLMP, STX10,
PON2, PMM2P1, MBNL3, GATA2, H2AC21, H2AC15, ANGPT1, LAMC3, CTC-429P9.4, CHAF1A, PGAP2, FEN1, OOSP1P1, BRINP3, FBLN1, H2BC9, ITGA2, SIK1, RP11-263F14.3, MCM2, ASB9, SLC27A2, EBP, H2BC17, RP11-259G18.1

Transcription factor: PITX1 (paired like homeodomain 1)
